Organism: Homo sapiens
Source: Human Phenotype Ontology gene annotations

Genes with this phenotype in their diseases (12):
- MTM1 (myotubularin 1): X-linked myotubular myopathy-abnormal genitalia syndrome (ORPHA:456328, frequent)
- ARCN1 (archain 1 coat protein complex I subunit delta): short stature, rhizomelic, with microcephaly, micrognathia, and developmental delay (OMIM:617164, 1/4)
- MAMLD1 (mastermind like domain containing 1): X-linked myotubular myopathy-abnormal genitalia syndrome (ORPHA:456328, frequent); hypospadias 2, X-linked (OMIM:300758, 4/4)
- HSD3B2 (hydroxy-delta-5-steroid dehydrogenase, 3 beta- and steroid delta-isomerase 2): congenital adrenal hyperplasia due to 3-beta-hydroxysteroid dehydrogenase deficiency (OMIM:201810, 1/4); Congenital adrenal hyperplasia due to 3-beta-hydroxysteroid dehydrogenase deficiency (ORPHA:90791, occasional)
- NR5A1 (nuclear receptor subfamily 5 group A member 1): 46,XX sex reversal 4 (OMIM:617480, 1/6); 46,XY sex reversal 3 (OMIM:612965, 1/4)
- COLEC10 (collectin subfamily member 10): 3MC syndrome 3 (OMIM:248340)
- SRY (sex determining region Y): 45,X/46,XY mixed gonadal dysgenesis (ORPHA:1772, frequent)
- MYRF (myelin regulatory factor): cardiac-urogenital syndrome (OMIM:618280, 1/2)
- HOXA13 (homeobox A13): hand-foot-genital syndrome (OMIM:140000, 2/2)
- CDH11 (cadherin 11): Branchioskeletogenital syndrome (ORPHA:1299, very frequent); Elsahy-Waters syndrome (OMIM:211380)
- DHCR7 (7-dehydrocholesterol reductase): Smith-Lemli-Opitz syndrome (OMIM:270400, 1/1)
- IGF2 (insulin like growth factor 2): Silver-Russell syndrome 3 (OMIM:616489, 1/4)

Phenotype: Penoscrotal hypospadias
A severe form of hypospadias in which the urethral opening is located at the junction of the penis and scrotum.
Identifier: HP:0000808
Parent terms: is a Hypospadias
